CARHSP1 (calcium regulated heat stable protein 1)
Homo sapiens, TransmiR v3, literature

Regulated microRNAs, direction not stated (1):
- hsa-mir-32: HCT-116, DNA pull-down assay and mass spectrometry (MS); PMID 30881496
